negative regulation of organelle assembly (GO:1902116)
Caenorhabditis elegans, WormEnrichr library Coexpression Predicted GO Biological Process 2018

Set type: genes predicted for the term from their co-expression with genes already linked to it

Genes (200):
afd-1 agef-1 alg-2 ama-1 apa-2 apc-17 arid-1 atg-2 atg-9 atm-1 cam-1 cand-1 cbp-1 ccar-1 cdh-3 cdh-4 ced-1 chd-3 cmtr-1 cogc-1 coh-1 col-99 cpsf-1 cpt-1 crb-1
cst-2 daf-2 daf-3 daf-8 dcp-66 depd-5 dhhc-8 dot-1.1 dpy-22 dpy-28 dys-1 ebax-1 ebp-1 eel-1 efn-4 egl-10 egl-43 ego-2 elc-1 elks-1 emb-5 epg-7 epi-1 F10G7.10 F55F10.1
gap-3 gbf-1 gck-4 gcn-1 gcn-2 gei-4 gex-2 git-1 hecd-1 hgap-2 his-10 his-2 his-26 his-4 his-48 hpo-11 hsp-3 jac-1 lam-1 lam-2 lem-2 let-363 let-413 let-418 let-526
let-711 let-765 let-805 lin-12 lin-13 lin-17 lin-36 lin-38 lin-7 lpd-3 lrk-1 lrp-2 mab-20 magi-1 mca-3 mcd-1 mel-28 mep-1 mrck-1 mtm-3 myrf-2 npp-21 npp-3 nrde-3 nsy-1
nurf-1 pad-1 par-1 pat-3 pezo-1 pfs-2 pha-1 phf-10 phkb-1 pifk-1A piki-1 plx-1 pole-1 pop-1 ppk-3 pqe-1 pqn-80 prp-6 prp-8 ptp-3 R09E10.5 rbc-1 rga-4 rme-8 rpm-1
sam-10 sax-2 sax-3 sax-7 scc-2 sdc-1 sdc-3 sea-2 sec-16A.2 sel-2 set-16 set-26 sfa-1 sftb-1 sma-1 sma-9 snf-6 snrp-200 soap-1 spat-3 spc-1 spr-4 spt-5 sptf-3 sqv-6
src-1 ssl-1 sumv-2 sup-26 swsn-1 syg-1 taf-1 taf-6.2 tam-1 tbc-11 tbc-14 tbc-17 ten-1 tftc-1 tiar-2 tlk-1 tln-1 top-2 trr-1 tsg-101 ttc-7 tub-2 ubr-1 ubr-5 uggt-1
unc-33 unc-34 unc-40 unc-44 unc-51 unc-63 unc-70 unc-73 uso-1 vab-1 vab-10 vab-19 ver-3 vps-11 vps-13D vps-15 vps-50 W07E11.1 wnk-1 wve-1 xpd-1 xpo-1 xrn-1 Y59C2A.2 zoo-1
